# interstitial cystitis

Organism: Danio rerio
Source: Alliance of Genome Resources disease annotations
Evidence codes: IEA electronic annotation

A condition with recurring discomfort or pain in the URINARY BLADDER and the surrounding pelvic region without an identifiable disease. Severity of pain in interstitial cystitis varies greatly and often is accompanied by increased urination frequency and urgency.

Associated genes (33):
- adrb2b (adrenoceptor beta 2, surface b): implicated via orthology, IEA based on ADRB2 (Hsa)
- erbb2 (erb-b2 receptor tyrosine kinase 2): marker via orthology, IEA based on Erbb2 (Rno)
- hif1ab (hypoxia inducible factor 1 subunit alpha b): marker via orthology, IEA based on Hif1a (Rno)
- ccnd1 (cyclin D1): marker via orthology, IEA based on Ccnd1 (Rno)
- ngfa (nerve growth factor a (beta polypeptide)): marker via orthology, IEA based on NGF (Hsa), Ngf (Rno) | implicated via orthology, IEA based on NGF (Hsa)
- nos2a (nitric oxide synthase 2a, inducible): marker via orthology, IEA based on Nos2 (Rno)
- csf1b (colony stimulating factor 1b (macrophage)): implicated via orthology, IEA based on CSF1 (Hsa)
- crp4 (C-reactive protein 4): marker via orthology, IEA based on CRP (Hsa)
- crp7 (C-reactive protein 7): marker via orthology, IEA based on CRP (Hsa)
- hif1aa (hypoxia inducible factor 1 subunit alpha a): marker via orthology, IEA based on Hif1a (Rno)
- nos2b (nitric oxide synthase 2b, inducible): marker via orthology, IEA based on Nos2 (Rno)
- adrb2a (adrenoceptor beta 2, surface a): implicated via orthology, IEA based on ADRB2 (Hsa)
- mki67 (marker of proliferation Ki-67): marker via orthology, IEA based on MKI67 (Hsa)
- vegfab (vascular endothelial growth factor Ab): marker via orthology, IEA based on Vegfa (Rno)
- mapk14a (mitogen-activated protein kinase 14a): marker via orthology, IEA based on Mapk14 (Rno)
- erbb4b (erb-b2 receptor tyrosine kinase 4b): marker via orthology, IEA based on Erbb4 (Rno)
- cdk2 (cyclin dependent kinase 2): marker via orthology, IEA based on Cdk2 (Rno)
- erbb4a (erb-b2 receptor tyrosine kinase 4a): marker via orthology, IEA based on Erbb4 (Rno)
- crp5 (c-reactive protein, pentraxin-related 5): marker via orthology, IEA based on CRP (Hsa)
- vcam1b (vascular cell adhesion molecule 1b): marker via orthology, IEA based on VCAM1 (Hsa)
- si:ch73-383l1.1 (si:ch73-383l1.1): marker via orthology, IEA based on Erbb4 (Rno)
- vegfaa (vascular endothelial growth factor Aa): marker via orthology, IEA based on Vegfa (Rno)
- csf1a (colony stimulating factor 1a (macrophage)): implicated via orthology, IEA based on CSF1 (Hsa)
- mtor (mechanistic target of rapamycin kinase): marker via orthology, IEA based on MTOR (Hsa)
- cxcl11.1 (C-X-C motif chemokine ligand 11, tandem duplicate 1): marker via orthology, IEA based on Cxcl11 (Rno)
- cxcl11.5 (C-X-C motif chemokine ligand 11, tandem duplicate 5): marker via orthology, IEA based on Cxcl11 (Rno)
- crp3 (C-reactive protein 3): marker via orthology, IEA based on CRP (Hsa)
- vcam1a (vascular cell adhesion molecule 1a): marker via orthology, IEA based on VCAM1 (Hsa)
- ngfb (nerve growth factor b (beta polypeptide)): implicated via orthology, IEA based on NGF (Hsa) | marker via orthology, IEA based on NGF (Hsa), Ngf (Rno)
- crp6 (C-reactive protein 6): marker via orthology, IEA based on CRP (Hsa)
- cxcl11.6 (C-X-C motif chemokine ligand 11, tandem duplicate 6): marker via orthology, IEA based on Cxcl11 (Rno)
- mapk14b (mitogen-activated protein kinase 14b): marker via orthology, IEA based on Mapk14 (Rno)
- apcs (amyloid P component, serum): marker via orthology, IEA based on CRP (Hsa)

Identifier: DOID:13949
Synonyms: interstitial cystitides; painful bladder syndrome; ulcerative cystitis
Parent terms: is a cystitis
